# serine-type peptidase activity

Organism: Caenorhabditis elegans
Source: Gene Ontology annotations
Aspect: molecular function
Evidence codes: IBA biological aspect of ancestor; IEA electronic annotation

Catalysis of the hydrolysis of peptide bonds in a polypeptide chain by a catalytic mechanism that involves a catalytic triad consisting of a serine nucleophile that is activated by a proton relay involving an acidic residue (e.g. aspartate or glutamate) and a basic residue (usually histidine).

Genes annotated directly (1):
- try-1 (Peptidase S1 domain-containing protein): enables, IBA

Genes annotated directly: enables, IEA (13):
- aex-5 (Endoprotease aex-5)
- bli-4 (Endoprotease bli-4)
- dpf-1 (Dipeptidyl peptidase family member 1)
- dpf-2 (Dipeptidyl peptidase family member 2)
- dpf-3 (Dipeptidyl Peptidase Four (IV) family)
- dpf-4 (Peptidase S9 prolyl oligopeptidase catalytic domain-containing protein)
- dpf-5 (acylaminoacyl-peptidase)
- dpf-6 (Dipeptidyl peptidase family member 6)
- egl-3 (Neuroendocrine convertase 2)
- immp-1 (Peptidase S26 domain-containing protein)
- immp-2 (Mitochondrial inner membrane protease subunit 2;Peptidase S26 domain-containing protein)
- kpc-1 (Furin-like protease kpc-1)
- tpp-2 (Tripeptidyl-peptidase 2)

Further genes annotated to more specific terms (49):
bli-5, C26B9.5, clpp-1, ctsa-1.1, ctsa-1.2, ctsa-2, ctsa-3.1, ctsa-3.2, ctsa-4.1, ctsa-4.2, dpf-7, eif-2A, F19B2.7, F19C7.2, F19C7.4, F46F5.5, F56F10.1, K12H4.7, lido-17, lonp-1, lonp-2, pcp-1, pcp-2, pcp-3, pcp-4,
pcp-5, R13H4.6, rom-1, rom-2, rom-3, rom-4, rom-5, sec-11, svh-1, T23G4.2, try-10, try-12, try-14, try-15, try-3, try-4, try-5, try-6, try-7, try-8, try-9, Y16B4A.2, Y32F6A.5, ZK930.6

Identifier: GO:0008236
Parent terms: is a peptidase activity; is a serine hydrolase activity
Child terms with annotated genes: serine-type endopeptidase activity (40); serine-type exopeptidase activity (21)
